# adult DM5 lineage clone

Organism: Drosophila melanogaster
Source: Alliance of Genome Resources curated wild-type expression

A clone of neurons in the adult brain, all of which develop from neuroblast DM5.

Genes expressed here (1):
- fru (fruitless): (adult stage, in situ reporter) PMID:27618265

Identifier: FBbt:00050060
Synonyms: adult CM1 lineage clone; adult DM5 lineage clone; clonal unit DM5
Parent terms: is a neuroblast lineage clone; is a anterior ectoderm derivative; part of adult
Child terms with annotated genes: adult DM5 lineage neuron (1)
